Chondroitin sulfate proteoglycan biosynthesis (GACSB)
Drosophila melanogaster, FlyBase metabolic pathways

Identifier: FBgg0002060
Parent terms: subgroup of Protein o-glycosylation (POGLY)

Members (8):
oxt, GlcAT-I, CG31743, Chpf, beta3GalTII, beta4GalT7, Chsy, Csgalnact
